# Maduramicin

Organism: Homo sapiens
Source: Probes & Drugs

Targets (16):
- ADRA1A (adrenoceptor alpha 1A): biochemical pActivity 5.68
- ADRA1B (adrenoceptor alpha 1B): biochemical pActivity 5.46
- ADRA1D (adrenoceptor alpha 1D): cellular pActivity 6.1
- ADRA2A (adrenoceptor alpha 2A): cellular pActivity 6.96
- ADRA2B (adrenoceptor alpha 2B): cellular pActivity 7.74
- ADRA2C (adrenoceptor alpha 2C): cellular pActivity 6.21
- CYP2D6 (cytochrome P450 family 2 subfamily D member 6 (gene/pseudogene)): cellular pActivity 6.0
- DRD1 (dopamine receptor D1): cellular pActivity 5.69
- DRD2 (dopamine receptor D2): cellular pActivity 6.39
- DRD3 (dopamine receptor D3): cellular pActivity 7.8
- HTR1A (5-hydroxytryptamine receptor 1A): cellular pActivity 8.23
- HTR1B (5-hydroxytryptamine receptor 1B): biochemical pActivity 8.7
- HTR2A (5-hydroxytryptamine receptor 2A): cellular pActivity 8.34
- HTR2B (5-hydroxytryptamine receptor 2B): cellular pActivity 7.58
- HTR2C (5-hydroxytryptamine receptor 2C): cellular pActivity 7.61
- HTR6 (5-hydroxytryptamine receptor 6): cellular pActivity 8.93
